aceruloplasminemia
Homo sapiens, GenCC gene-disease validity submissions

Identifier: MONDO:0011426

Genes (1):
- CP (ceruloplasmin): definitive (autosomal recessive, Ambry Genetics); definitive (autosomal recessive, ClinGen) PMID:29503155 PMID:32235485; strong (autosomal recessive, Genomics England PanelApp); strong (autosomal recessive, Labcorp Genetics (formerly Invitae)) PMID:10449129 PMID:16629161; 1 more
